microRNA set: lamin filament (GO:0005638)
Species: Homo sapiens
Database: miEAA, GO Annotations indirect mature

microRNAs (34):
hsa-miR-1247-3p, hsa-miR-16-5p, hsa-miR-1827, hsa-miR-1910-3p, hsa-miR-24-3p, hsa-miR-2467-3p, hsa-miR-25-3p, hsa-miR-3160-3p, hsa-miR-32-5p, hsa-miR-3612, hsa-miR-363-3p, hsa-miR-367-3p, hsa-miR-377-5p, hsa-miR-423-3p, hsa-miR-4257, hsa-miR-4325, hsa-miR-4487, hsa-miR-455-3p, hsa-miR-508-5p, hsa-miR-5186, hsa-miR-558, hsa-miR-6086, hsa-miR-6499-3p, hsa-miR-650, hsa-miR-6511a-5p,
hsa-miR-6512-3p, hsa-miR-6516-5p, hsa-miR-6720-5p, hsa-miR-6849-3p, hsa-miR-766-3p, hsa-miR-7703, hsa-miR-92a-3p, hsa-miR-92b-3p, hsa-miR-98-5p
